# Srebf1 (sterol regulatory element binding transcription factor 1)

Organism: Mus musculus
Source: TFLink, small-scale evidence

Targets (36):
- Ankrd2 (ankyrin repeat domain 2): inferred by curator [TRRUST]; PMID 29087512, 23824195
- Thrsp (thyroid hormone responsive): chromatin immunoprecipitation assay, inferred by curator [GTRD, TRRUST]; PMID 23348573, 29087512, 27924024
- Fas (Fas cell surface death receptor): chromatin immunoprecipitation assay, inferred by curator [GTRD, TRRUST]; PMID 10962028, 29087512, 27924024, 11855808
- Ptgds (prostaglandin D2 synthase (brain)): inferred by curator [TRRUST]; PMID 17439953, 29087512
- Npc1 (NPC intracellular cholesterol transporter 1): chromatin immunoprecipitation assay, inferred by curator [GTRD, TRRUST]; PMID 18272928, 29087512, 27924024
- Abca3 (ATP-binding cassette, sub-family A member 3): chromatin immunoprecipitation assay, inferred by curator [GTRD, TRRUST]; PMID 29087512, 27924024, 17890326
- Abcd2 (ATP-binding cassette, sub-family D member 2): inferred by curator [TRRUST]; PMID 29087512, 18834645
- Gck (glucokinase): chromatin immunoprecipitation assay, inferred by curator [GTRD, TRRUST]; PMID 29087512, 27924024, 11855808
- Lipe (lipase E, hormone sensitive type): chromatin immunoprecipitation assay, inferred by curator [GTRD, TRRUST]; PMID 29087512, 27924024, 16234270
- Fbxw7 (F-box and WD-40 domain protein 7): chromatin immunoprecipitation assay, inferred by curator [GTRD, TRRUST]; PMID 29087512, 27924024, 22710480
- Elovl3 (ELOVL fatty acid elongase 3): chromatin immunoprecipitation assay, inferred by curator [GTRD, TRRUST]; PMID 29087512, 27924024, 17003504
- Nr0b2 (nuclear receptor subfamily 0, group B, member 2): chromatin immunoprecipitation assay, inferred by curator [GTRD, TRRUST]; PMID 29087512, 27924024, 15123650
- Nlrp1a (NLR family, pyrin domain containing 1A): chromatin immunoprecipitation assay, inferred by curator [GTRD, TRRUST]; PMID 29087512, 27924024, 21531336
- Cidea (cell death-inducing DNA fragmentation factor, alpha subunit-like effector A): chromatin immunoprecipitation assay, inferred by curator [GTRD, TRRUST]; PMID 29087512, 27924024, 20542418, 22278400, 20575761
- Cdkn1a (cyclin dependent kinase inhibitor 1A): chromatin immunoprecipitation assay, inferred by curator [GTRD, TRRUST]; PMID 29087512, 27924024, 16199872
- Acaca (acetyl-Coenzyme A carboxylase alpha): chromatin immunoprecipitation assay, inferred by curator [GTRD, TRRUST]; PMID 29087512, 23137031, 27924024
- Adipoq (adiponectin, C1Q and collagen domain containing): inferred by curator [TRRUST]; PMID 18669923, 29087512
- Gpam (glycerol-3-phosphate acyltransferase, mitochondrial): chromatin immunoprecipitation assay, inferred by curator [GTRD, TRRUST]; PMID 9054427, 29087512, 27924024, 22721968
- Scd1 (stearoyl-Coenzyme A desaturase 1): chromatin immunoprecipitation assay, inferred by curator [GTRD, TRRUST]; PMID 11414710, 29087512, 27924024, 22279139
- Kcnj3 (potassium inwardly-rectifying channel, subfamily J, member 3): inferred by curator [TRRUST]; PMID 18060044, 29087512
- Retn (resistin): chromatin immunoprecipitation assay, inferred by curator [GTRD, TRRUST]; PMID 15489540, 29087512, 27924024
- Fabp6 (fatty acid binding protein 6): inferred by curator [TRRUST]; PMID 11684682, 29087512
- Clu (clusterin): chromatin immunoprecipitation assay, inferred by curator [GTRD, TRRUST]; PMID 29087512, 21549685, 27924024
- Pla2g6 (phospholipase A2, group VI): chromatin immunoprecipitation assay, inferred by curator [GTRD, TRRUST]; PMID 20032468, 29087512, 27924024
- Elovl5 (ELOVL fatty acid elongase 5): chromatin immunoprecipitation assay, inferred by curator [GTRD, TRRUST]; PMID 19136075, 29087512, 27924024
- Acss2 (acyl-CoA synthetase short-chain family member 2): chromatin immunoprecipitation assay, inferred by curator [GTRD, TRRUST]; PMID 27924024, 29087512, 11435428, 11739104
- Lep (leptin): chromatin immunoprecipitation assay, inferred by curator [GTRD, TRRUST]; PMID 27924024, 29087512, 9421459
- Il17a (interleukin 17A): inferred by curator [TRRUST]; PMID 29087512, 21266768
- Cyp8b1 (cytochrome P450, family 8, subfamily b, polypeptide 1): inferred by curator [TRRUST]; PMID 29087512, 15249218
- Cd5l (CD5 antigen-like): inferred by curator [TRRUST]; PMID 29087512, 22493063
- Mstn (myostatin): inferred by curator [TRRUST]; PMID 18334608, 24451368, 29087512
- Slc2a4 (solute carrier family 2 (facilitated glucose transporter), member 4): chromatin immunoprecipitation assay, inferred by curator [GTRD, TRRUST]; PMID 29087512, 27924024, 16787385
- Ppargc1a (peroxisome proliferative activated receptor, gamma, coactivator 1 alpha): inferred by curator [TRRUST]; PMID 29087512, 19962449
- Fasn (fatty acid synthase): chromatin immunoprecipitation assay, inferred by curator [GTRD, TRRUST]; PMID 16891625, 23137031, 9421459, 11855808, 11790787, 17456898 and 5 more
- Hmgcr (3-hydroxy-3-methylglutaryl-Coenzyme A reductase): chromatin immunoprecipitation assay, inferred by curator [GTRD, TRRUST]; PMID 19095962, 29087512, 27924024
- Hmox1 (heme oxygenase 1): chromatin immunoprecipitation assay, inferred by curator [GTRD, TRRUST]; PMID 17452746, 29087512, 27924024
